Disease: juvenile-onset Parkinson's disease
Species: Homo sapiens
Database: Rat Genome Database disease ontology annotations
Description: An early-onset Parkinson's disease that is characterized by onset of motor symptoms prior to 21 years of age.
Identifier: DOID:0060893
Synonyms: juvenile-onset Parkinson disease
Parent terms: is a early-onset Parkinson's disease
Evidence codes: IAGP association of genotype and phenotype

Genes annotated directly (1):
- PARK7 (Parkinsonism associated deglycase): IAGP from ClinVar PMID:25741868
